Transcription factor: VND1 (AT2G18060) (part 2 of 2)
Species: Arabidopsis thaliana
Database: AGRIS AtRegNet

DAP-seq targets, PMID 27203113, continued:
AT2G45820, KAC1, AT2G42900, AT1G11905, AT3G48240, RXF12, AT5G41060, AT3G56140, AT2G32970, DIR6, AT4G02480, AT2G01900, AT2G14835, emb2444, AT5G33370, TGA7, AT2G36690, MIR164c, AT5G09850, AFP3, AT1G27480, RTM2, IDL4, AT4G01895, AT2G02900,
PAP1, AT3G49055, AT1G23149, ST4C, AR781, AT5G04000, BG3, MIR827, AT5G09300, AT2G19090, AT5G26080, hemb2, AT4G01230, AT1G18960, NTRC, SEC, AT3G60580, AT5G60520, BAG2, PAP14, GRXS13, TBL20, AT3G25630, AT1G11670, CRF11,
AT2G14830, AT3G16510, AT1G30680, AT2G10450, AT1G30250, AT3G15534, AT4G23590, AT3G29800, PUM7, AT1G16705, AT1G21500, AT2G41890, PR5, AT1G05990, MRLK, GAE6, AT3G22700, AT2G04170, NTMC2T6.2, AT5G38020, AT4G16330, RLM1, AT1G30820, MIR173, AT4G35820,
AT5G39990, PUM15, HCC1, SUE4, PTB2, AT5G37650, AT5G65130, Tic20-IV, ATG8H, HOL2, AT4G22240, AT5G62240, AT3G08530, AT5G56570, AT3G62890, AT2G39040, KUP5, AT1G32760, WAG1, CIPK21, AT5G50190, AT4G36520, AT1G33320, AT3G50390, AT1G12855,
AT2G05910, AT3G27150, FIM1, AT3G46890, UGE3, AT5G33050, AT1G26680, ABCA5, AT5G44345, AGP41, AT2G43120, PA2, AT4G33600, AT5G14790, AT4G08351, AT2G27060, AT5G05050, NAP12, AT4G18450, AT2G48080, AT1G43835, ABCC14, FHL, AT2G37670, RPK2,
DRP4D, AT4G35680, AT3G63050, AT3G29340, AT5G49350, AT2G31560, AT4G28290, GLIP6, SVB, GIK, AT5G35720, PTF1, AT3G16610, AT5G56850, AT1G03730, AT5G55950, TT4, LCR32, AT1G23130, AT4G01810, MIR156h, YUC8, AT2G20030, AGL78, AT2G34170,
PERK9, AT1G52860, AT2G27410, AT5G43420, AT2G38150, AT3G55650, AT3G44380, AT3G51530, AT3G50520, AT4G22730, bZIP43, AT4G03380, AT5G38000, AT2G03250, AT3G61690, VOZ2, AT1G11265, AT3G48760, AT1G11330, HB34, AT5G20600, AT5G55980, AGO7, AT5G38100, AT3G03000,
AT1G28120, AT5G48740, DFB, AT3G19460, REM22, AT1G79570, OFP2, UMAMIT36, AT1G61350, TPS21, AT2G19220, AT1G78070, IRX3, AT3G18450, AT2G34020, AT5G44690, UPS4, ARP2, AT1G55035, AT5G39532, ATMYC1, AT2G34890, AT5G02180, TBL2, AT5G12260,
AT4G04420, AT4G35360, AT2G27730, ILR2, AT5G13181, PDX1.2, SIP1, PDLP1, AT1G50100, KIS, AT4G15520, AT2G36700, AT3G24690, AT1G08790, SPL4, AT5G32112, MAP18, AT4G24290, AT2G24945, AT5G44500, AT4G10820, AIRP2, CYP705A33, AT5G53710, AT1G70420,
AT1G26790, AT1G62970, AT3G25460, AT3G51410, AT4G23030, AT5G37175, AT5G55860, AT5G46310, AT5G57580, AT2G24460, AT4G19980, AT5G11830, AT5G37920, BAC2, AT2G44370, AT4G18255, AGC1.7, AT5G53100, AT1G63570, AT3G15480, ST2A, LOG5, FHY1, SDG21, AT2G37840,
AT1G20540, AT3G61930, AT1G60060, GulLO3, ABCG23, AT3G46070, AT4G05265, AT1G60340, TRM27, AT4G29690, AT1G22490, AT5G43535, AT5G58660, AT2G01440, AT3G01513, LOG8, AT1G62870, MYB46, WOX4, AT2G14700, AT3G25640, AT5G03510, AT4G26770, KP1, GSTF12,
AT4G30600, NAP, AT3G53550, TPS8, AT1G66130, AT3G25550, AT1G43020, AT1G65990, AT5G19170, AT3G24840, AT1G23200, APX3, 4CL3, AT1G10385, AT1G72500, AT4G37080, AT5G03640, RLP36, AT4G08596, AT5G61120, ARI12, AT5G04680, AT3G44960, TPPF, AT5G45120,
AT5G24100, MAKR6, ABCA7, AT4G21250, AT1G11110, RWA4, AT4G39560, UMAMIT35, FBA2, AT3G44980, AT5G10590, ABCG16, AT4G09640, SPP1, AT4G16230, GATA9, AT1G05320, AT1G68200, AT2G22180, AT3G25490, AT1G25260, AT1G51802, AT1G17744, CYP76C6, AT3G45760,
AT3G44370, AT1G09370, A7, PGSIP1, PUB22, AT3G15720, AT3G24260, SYP31, AT3G63020, PUB18, AT1G35120, AT4G08740, FIE, AT3G16330, RLP7, SHH1, AT3G50376, AT4G20080, AT5G56530, AT1G69252, AT3G13228, AT5G47225, AT1G63600, AT4G18250, CDS5,
AT3G55890, OPT6, SDP6, AT4G02090, AT3G48710, TOPP8, AT1G32920, CLE10, AT3G45965, AT1G12211, AT3G59260, AT1G19320, AT5G18190, AT3G52320, AT5G57510, AT4G00872, AT5G13380, AT1G14250, AT4G08360, AT2G32500, AT3G62336, PBP1, AT5G04390, AT4G04750, MYB120,
AMSH3, PAP6, PUB15, AT4G11700, AT3G57420, AT5G37310, AT3G62097, AT2G19410, AT2G44930, CYP705A16, AT5G16920, AT1G13630, GIS, P4H13, AT1G27860, SIP1A, HSP18.2, AT1G52680, AT2G29610, AT2G06490, AT5G10770, CLE44, AT5G19970, CPK17, RTFL9,
ATBRXL2, AT5G46490, AT1G49220, AT4G34560, LARP1a, AT5G53940, CNGC16, AGAL2, AT3G58220, LTI65, CHIL, AT4G03660, AT1G05700, AT1G09820, 5PTase14, AT2G44230, AT1G17010, EXL2, AT2G03110, MCA2, AT1G25400, ABCC2, PKR2, AT1G65570, CESA10,
AT3G23510, AT2G23850, ABCG2, AT1G30910, VEP1, AT5G44417, CSLB02, pPLAIIIbeta, AT5G65840, AT1G31730, AT5G13620, TIP5;1, AT1G80620, AT1G53330, SPL9, UGT73B3, AT4G13120, ESP, GPT2, CYP709B3, PMT6, AT1G13605, AT3G23175, GH9B16, AT5G42010,
UGE5, TET13, AT5G44416, AT1G60750, HMA2, AT2G33160, AT1G28570, MORF6, AT5G24430, AT3G42553, AT5G54950, AT2G05280, RWA1, AT1G27690, AT4G04693, AT5G50230, CYP81G1, RPC14, MUM2, AT2G17710, AT1G11040, AT3G18535, PP2-B2, AT3G51190, PFA-DSP1,
AT1G66010, AT2G47670, AT5G11560, AT3G45210, CYP94B2, AT2G30090, AT2G40450, AT3G53810, AT3G09760, PSBO2, AT1G18191, AT5G42490, NAC053, AT5G28285, AT3G05130, AT3G30843, DAN1, CHAT, AT1G56400, AT1G57550, AT3G27450, AT1G66500, AGL83, AT1G10110, AT5G07810,
SQS2, AT5G48470, TXND9, AT1G45120, AT5G67390, AT1G23390, AT1G52820, PUX3, IAA29, AT1G66430, AT5G03795, AT3G44940, AT1G33530, AT3G05350, AT1G50070, AT4G03364, COBL11, LECRKA4.2, AT1G28180, G3Pp2, AT1G70820, AT5G63630, RSL4, UBC10, AT1G76940,
GSO2, AT3G18570, AT3G45730, AT2G05786, BGAL14, MPK1, AT5G36080, AT2G23040, MIF3, AT3G46260, CNGC15, GulLO7, ATPP2-B3, AT1G12244, AT1G22430, AT5G41800, AT3G06880, AT5G62720, AT4G34555, AT4G11580, AT5G49900, AT5G66070, ACS2, AT1G73490, AT3G60565,
AT5G48710, AT5G32630, BRH1, TRM10, AT1G74870, AT5G44940, FUT8, AT2G30220, AT1G78990, CAD1, AT5G02385, NOL, AT5G38310, AT1G54550, AT1G31300, AT3G08490, UGT76D1, AT3G11280, AT3G58240, ATL8, AT1G11410, CYP71B32, AGL6, AT2G36950, WAK3,
WRKY48, STP6, BBX10, MKK8, AT3G28160, ABCI9, AT2G29780, UGT76E1, CXE18, AT4G27480, AT1G72800, AT3G29240, AT1G28720, AT3G15330, LBD15, AT5G13610, LAG13, AT2G16840, AT5G24370, AT5G54365, AT1G73340, GLL22, CAT1, AT1G21480, RUG1,
AT2G39110, AT2G14510, AT2G06840, CHX9, ESL1, AT4G21902, AT5G49301, AT1G74010, AT1G69420, AT5G13810, AT4G16050, AT3G27390, AT1G58120, AT5G55510, AT5G08270, FUT10, MYB101, AT1G80540, HMGB3, AT3G15700, AT3G20270, HDA05, KICP-02, AT5G63410, AT3G50620,
AT1G43810, AT5G22090, AT1G70750, PYR1, AGL23, SCRL23, ROPGEF10, AT5G51920, ABCG29, AT4G38552, AT5G42210, UBQ9, AT2G19200, AT1G12870, AT2G35382, AT4G29630, BGLU29, AT5G18970, AT1G21975, AT3G21470, GlcNAc1pUT2, AT1G66450, AGP14, LHCA4, AT5G23180,
AT2G19460, AT2G10265, PHO1;H1, AT3G61720, ERF9, AT2G42550, AT2G18196, GAE3, AT1G13930, AT1G53010, AT3G32043, AT4G11810, AT1G78190, AT5G37732, AT5G67411, AT1G53050, AT3G01880, AT1G27570, CYP71B25, FUT11, AT1G56270, AT1G80580, AT1G29200, ABCD1, AT3G13229,
AT4G27610, AT4G37710, AT3G47660, AT1G10417, AT4G36420, AT1G22160, ZFN3, LCB1, DREB19, APT5, BPS1, TBL26, PMT2, AT1G16860, AT3G19430, UPL4, AT5G02090, AT5G57070, ROPGEF6, AT5G38130, AT1G44020, AT1G23560, AT5G52450, AT5G26692, CHX12,
AT4G18650, PFT1, AT5G26600, RRP4, AT1G62690, PUM9, AT1G22460, PnsB5, B120, AT3G45580, MIR172d, ECT6, RCK, ATBETAFRUCT4, HIR2, AT1G73850, CRK18, AT2G43610, JAL34, AT3G12850, AT1G50040, DCP1, RAV2, AT2G11010, PHT1;7,
AT2G05350, AT1G33670, AT5G14700, AT5G04670, AT5G18910, AT1G69485, AT1G80120, CYP96A12, AT1G45063, AT4G08695, CRK24, AT3G24230, AT1G17345, AT5G22310, AT3G42835, AT3G31950, AT5G65990, AT3G03880, LATE, UCC2, LpxD1, AT4G14370, AT4G19050, AT2G43880, MAPKKK5,
AT1G08800, AT3G62380, AT3G08670, AT4G10540, AT3G19410, AT2G39870, MEI1, AT5G35732, UGT74F2, AT3G10430, AT3G15570, NAC016, CESA4, AT5G49640, FLS2, BAN, AT2G01360, RRA1, AT4G36120, AT1G17340, AT3G28140, AT4G36945, ABCG19, AT3G29618, AT1G16270,
AT1G36070, AT1G67645, ACS7, AT1G19200, APK2B, AT3G50300, AT5G24080, AT1G74940, AT5G61720, AT2G44390, AT5G24790, KEA2, AT1G74680, AT2G35390, AT3G53235, ELF4-L1, AT5G45020, TBL19, AT5G24915, AT5G55640, PAPS3, AT2G37910, HUB2, AT3G11773, AT2G04760,
AT4G24480, AT5G52050, AT5G65180, AT3G29034, AT1G10810, SUC9, AT1G27008, AT3G20975, RLP9, AT5G10660, AT2G39000, AT1G02710, AT3G20850, CRK13, AT4G33590, AT2G23870, AT5G24510, AT3G05990, AT1G42130, JAC1, LAC12, AT3G09950, AT4G28430, AT5G41750, AT5G14370,
AT3G28223, BGLU3, PAO5, AT2G36650, AT3G24216, TGG2, AT4G22065, AT3G26910, AT2G16586, GATA4, AT4G12617, AT1G76630, GSTU2, AT4G37235, AT3G57950, AT1G71370, AT1G16560, MYB19, FMO GS-OX3, AT2G05430, AT1G72460, HMT-1, AT1G58060, UGD3, AT1G16858,
AT5G61350, AT5G04600, EXO70D3, AT5G13970, AGL79, NAC103, PDF1.2c, BGAL7, EXPA14, CESA6, ATPUP20, AT3G19230, AT4G06559, WOX2, GATA5, AT3G62070, AT3G06390, RLK, BCA3, AT1G53180, AT3G48745, AT3G22030, AT1G23460, AT4G16530, MIR858a,
AT1G32250, SK5, GSTU22, AT4G01150, DMR6, AT4G37690, AT5G52690, AT5G54210, sks16, AT3G54000, WOX10, AT1G56060, AT1G71360, PTAC13, AT5G39095, AT4G12334, AT5G65250, AT4G24130, AT5G13350, AT1G32970, UMAMIT21, AT1G50730, AT3G22723, AT3G43835, AT5G19090,
AT5G53451, ICME-LIKE2, AT2G04080, AT5G47620, MEE23, GDH1, AT2G44410, AT3G03410, AT3G24240, AT5G52420, AT4G14740, AT2G01818, FRO1, QWRF2, AT2G45520, SPK1, AT4G18230, APT4, AT1G60010, VPS9B, GSL09, AT3G17520, AT5G09280, AT1G77890, ACC1,
AT4G01975, CAX4, AT4G37420, AT1G19260, AT4G10520, AT1G54280, DIN9, RCD1, AT5G61710, NYC1, AT1G79390, TBP1, AT1G76705, MDAR1, AT2G17830, AT1G48405, AT4G28650, BGLU46, AT5G50175, CYP88A3, AT3G19940, AT3G31367, AT5G66790, CPK29, AT2G03380,
AT5G19390, HOS3-1, AT3G10460, ASML2, AT5G35045, AT3G44765, AT2G29520, PYL2, GDI1, AT1G60300, LBD10, AT5G55056, LCR2, MYB112, TAR2, AT2G43890, AT2G19210, AT5G16300, AT3G60410, OCT1, CASP2, AT3G06280, GRF11, AT4G11040, MYB79,
HKT1, TAF14, AT5G11990, PSB28, AT3G05390, AT5G27950, GulLO6, ANX2, AT4G00870, AT5G16960, AT1G34160, LCR16, AT1G06148, AKN2, AT5G47000, AT3G17265, DAR2, SAG13, HSP90.1, AT3G28610, AT3G11600, AT5G55520, ROPGEF1, AT5G43520, ARI16,
AT5G45275, AT4G10660, AT2G27180, AT3G14855, MSL9, AT1G07190, AT4G06498, PLPB, AT4G10500, AT1G53550, RGL2, AT1G24580, STP2, AT2G28390, AT3G47010, AT2G45730, XTH11, AT1G24420, AUX1, AT3G42090, CRK32, AT2G44780, AT3G59840, AT3G18282, AT1G28190,
AT1G03400, FUM1, UBP11, AT2G24645, AT2G36040, AT4G15970, ABCG8, AT1G34470, BBX9, LCR11, AT5G11000, PHYE, RLM3, EIN2, AT5G23920, AT3G58250, AT4G07945, AT1G36880, AT4G24780, AT5G60335, BON2, AT2G30115, CRK38, KEU, RLP51,
AT3G48400, AT2G18860, AT5G50150, AT5G46710, AT1G62320, ATM, AT3G05450, MIR2111b, BEL1, AT3G59480, EGY1, SDD1, AT2G16880, AT3G28780, ABCB12, AT3G50270, IMPA-5, MYB50, AT3G05770, AT3G59070, AT1G14890, AT2G38820, AT2G40400, AT3G24750, PGR5,
AT2G44255, RBOHA, BRL2, MYB74, KCS6, AT1G66820, AT5G54400, AT5G04980, AT1G80745, AT5G34868, AT4G38100, AT1G32390, MDH, PUM18, AT3G27965, AT1G49350, AT1G13670, AT2G33350, CYP89A9, AT2G45850, AT1G67020, AT2G36710, TUA2, AT5G39460, AT4G01380,
RALFL24, AT1G65110, AT4G21420, AT3G56590, UBC5, EXLA1, AT1G78940, AT5G51105, AT5G23970, AT1G29640, AT3G58400, AT2G37150, TUB6, AT4G14250, AT5G40140, AT3G58140, AT5G31314, AT3G28770, GPAT5, AT2G44760, AT2G12461, CuAO1, AT5G32975, AT5G41620, AT4G12432,
AT5G36160, NANA, AT5G25754, BGLU47, AT1G06923, AT3G60380, AT5G40410, AT4G12160, AT1G66810, NSP2, AT5G02000, AT2G03690, AT2G02400, AT3G29792, AT5G28927, CDG1, AT3G29641, AT4G24015, AT4G06565, ABCB17, GLR2.9, AT2G03980, AT1G08340, AT5G62865, scpl33,
CHX6A, BLH8, JP630, AT4G09150, EXPA19, AT1G53163, AT1G29460, SK9, AT4G32785, EDA6, AT5G25340, Tudor2, MAPKKK15, AT3G12420, AT4G07720, AT1G30590, MYB30, CPK16, RUG3, AT5G15570, AT5G40450, NPC4, RR16, scpl46, AT3G04330,
AT2G02170, AT3G28560, AT5G29060, AT5G31122, MYB78, AT2G01175, WUS, APC11, AT1G11362, AT1G13485, AT2G28130, AT1G29660, TTA1, AT5G39430, TGH, AT4G01960, AT4G22820, CYCP4;3, OBP4, AT4G27435, AT5G58412, MSL5, AT3G15610, LOX6, AT1G23570,
AT3G31317, POK2, AT1G30080, AT5G56390, GLR2.4, Cand8, AT5G28690, TCP12, AT4G33800, AT2G41930, AT1G78720, AT1G53820, AT3G25870, AT2G11235, AT1G76050, AT4G29450, SDG40, AT2G27505, PDLP4, AT4G01000, AT1G02540, AT4G12190, AT4G22066, RWP1, HRS1,
AT2G37950, AT4G09950, AT4G23340, SCI1, AT5G57700, ADF6, AT1G67328, PKT4, AT1G30050, SVL5, VEL1, AT1G12330, CYP707A3, AT2G17043, AT1G23230, BGLU41, AT1G61600, HB18, AT3G61790, AT2G28590, AT4G16855, AT3G42430, AT2G47250, AT5G28470, AT5G14560,
AT5G26717, ATXR6, AT4G11690, TPX2, AT2G14500, PIMT2, PLL5, PUM10, CSLG1, TPPI, LEJ1, RIE1, AT4G24160, SEC5B, LOG3, PGSIP3, RDUF1, AT4G13262, AT1G48250, DBR1, NAC010, AT3G26580, AT5G58840, OPT8, ADS1,
AT1G02670, AT2G21550, AT2G15730, PLR1, AT5G61280, AT3G20280, AT5G53260, AT1G14710, SERAT1;1, AT1G64800, NDF5, AGL33, AT2G21080, PRK2A, AT1G02070, PTR1, AT5G56990, FAF1, AT1G44970, AT4G35025, NF-YB8, AT2G04790, EXO70H3, UNE9, AT3G11510,
AT5G10210, NDA2, AT1G43030, AT4G01110, CIPK22, AT3G25570, AT5G04170, AT5G16360, SULTR3;2, AT4G32820, CYP705A24, MAPKKK20, DAR4, AT5G42505, EBS3, AT2G12890, AT2G40820, AT2G15815, SAUR20, AT3G27327, TRXF2, AT3G03960, AT3G28600, AT3G54410, AT1G34575,
AT5G60310, AT2G24170, AT1G43600, HAG1, AT3G57840, CIPK16, CYCA3;3, AT3G21120, AT1G08410, AT5G39540, AT4G24170, AT1G48450, ROT4, AT3G46720, BSK11, ABCG31, AT1G54200, AT1G53625, AT3G17540, AT4G21240, AT5G46510, AT5G53588, AT4G17670, AT2G05420, AT3G25450,
PAO1, AT3G51870, ARD3, AT3G21330, AT2G09956, AT5G63900, AT1G43580, AT5G11820, AT1G35050, AT2G05715, AT5G35050, TET9, NSP5, BSK1, AT1G79245, AT1G74820, AT3G25960, AT1G72270, AT4G00750, AT5G38005, AT4G37860, AT2G05060, AT5G06010, AT1G76380, NAC007,
FLP1, AT2G15840, AT3G28705, ACYB-2, AT5G52055, AT1G30760, AT1G60520, AT3G09830, AT3G61920, AT3G30841, AT5G04810, AT3G50120, AT1G48490, AT1G30780, AT2G16730, AT5G61560, AT1G63950, TBL3, AT3G28193, AT5G27140, AT1G54070, MDHAR, AT4G19633, AT1G79130, BGLU7,
IAA2, AT1G26610, AT1G73320, AT3G55920, AT5G40830, PC-MYB1, CYP71B37, D2HGDH, AT1G28281, BBX15, AT1G30845, AT2G40230, AT1G54010, AT1G33290, AT4G38860, ABCB11, FUC95A, AT1G46840, AT2G35420, AT2G38100, RLP2, AT5G32600, BGAL4, AT2G18140, AT1G48598,
ROPGEF11, AT1G76892, ANAC087, AT5G26114, AT4G05497, AT2G31080, AT4G24430, PMT1, AT2G05120, HSD2, AT5G65920, NIC1, TCP16, AT5G26250, UGT74F1, AT5G14730, AT1G54740, RIC4, AT5G39000, AT5G04690, AT2G16668, hemf2, AT5G43455, CYP710A2, AT3G19620,
AT1G08890, AT3G33163, SQD2, AT1G32910, HSF3, CHX2, AT2G28080, AT2G34340, AT2G40095, AT1G34042, AT3G05858, AT4G05632, AT5G49760, MIOX5, HB2, AT1G62480, AT5G27310, TBL38, AT5G20260, HSFB4, AT4G02740, SBT4.12, MEE14, AT1G56710, AT4G10200,
AT1G52140, AT2G30560, SUVH9, AT1G57810, AT1G18390, AT5G23170, FP3, SECE1, PSBO1, AT5G02940, PSD2, CYP78A5, ISU2, AT4G08555, AT1G61360, UMAMIT8, AT2G33170, AT2G24310, ERF8, AT5G47460, AT4G32670, AT4G09090, AT2G46170, NRT1.6, ATG6,
HB-7, AT1G42120, AT4G18090, AT4G05583, RBCS1B, AT3G22920, AT3G01085, AT1G01390, DREB2C, AT3G33070, AT1G27270, AT3G51090, AT5G40470, AOX1B, GBF3, CAD9, AT1G26410, CINV1, LQY1, AT1G18810, AT4G12370, HCF244, AT1G13310, SAL2, CHX11,
AT5G05025, iqd15, AT4G19610, AT2G16220, AT1G80150, AT3G16180, ARF1, AT3G02400, AT4G06491, CTL2, RALF23, AT1G11810, RALFL19, AT2G31050, NPY3, AT1G72480, CYP78A9, AT1G05510, C2, LHCB4.3, AT2G42480, AT3G21130, AT4G37170, MGT5, AT4G23720,
AT5G45650, AT2G44130, TRE1, MRN1, IRX1, AT2G24320, AT3G25719, HSFA3, AT3G45638, AT2G24960, AT4G10060, AT1G20920, AT5G66670, AT3G60972, CAT4, PUM22, AT5G37540, DGR1, BUD2, AT1G66990, ABH1, AT4G35240, AT1G03990, ABCB9, AT4G24265,
AT2G23440, AT1G43010, S1P, AT5G44760, ACAT2, AT1G03660, AT3G43750, AT4G08053, AT2G37660, AT3G48450, AT5G20310, AT3G58020, AT5G40382, AT5G44360, AT1G64270, IDH-V, CYP96A8, AT5G60650, AT1G34490, AT3G26935, AT2G34350, AT4G36390, RK3, AT1G61060, AT1G70640,
AT3G48380, AT2G45840, AT2G46494, AT5G18220, TET14, AT1G49280, AT1G60640, AS2, AT1G65483, LHY, AT1G62840, AT4G25550, AT3G44610, AT3G27770, AT4G26380, RGP3, MIR399c, AT2G04850, AT4G00920, CYP81D2, AT3G57800, AT1G20720, SK13, AT3G45120, AT3G29060,
AT5G04830, AT3G09320, CPK31, GPAT4, AT4G31960, AT1G53543, AT5G57080, AT1G22670, IQD18, RLP22, NIP1, PME61, AT3G53490, AT3G22410, AT4G01280, AT4G09430, AT1G02020, DUR, AT3G43230, AT5G67350, AT2G19740, AT1G67856, LRX1, AT5G62065, NAC041,
TT5, AT5G35170, GRXC1, AT4G18380, BR6OX2, ROPGEF8, AT5G42420, AT2G36570, AT3G02480, GSTF7, AT1G03070, ACLB-2, AT3G43220, AT4G30330, AT1G26640, AT4G05071, AT1G54640, AT2G47970, AT1G71280, SOM, ARF10, AT1G03440, TIL, AT2G25605, AT3G55420,
AT1G36730, AT1G69110, SP1L5, ABCB3, AT5G16520, AT2G22335, DLAH, AT5G66755, XDH1, AT1G43610, AT5G44418, AT2G15130, MLP-300B, AT1G63220, AT5G53700, CHX25, AT3G52260, GH9C2, AT4G00893, AT3G20720, AT4G34215, AT1G48780, AT3G44717, AT2G36916, MES9,
EMB3123, FAF2, NEF1, AT5G49770, PTAC6, AT4G13210, AT2G43240, AGD1, AT1G51000, AT2G47360, SYTD, ABCB14, AT2G29430, AT1G01630, NPY5, GA2OX5, PEX3-1, AT1G36110, MT1C, AT4G14240, AT3G07830, AT5G56975, CYP707A2, AGT, AT4G09300,
AT1G34520, AT1G27170, CBL, AT3G45330, AT3G24460, HSD5, AT5G16720, AT5G17360, AT5G25102, AT2G21980, AT5G35753, CYP76C5, AT4G39050, AT2G30550, GGPS2, PAB1, G3Pp4, ENODL16, AT3G48650, AT5G41460, AT1G32160, AT3G13700, AT4G22770, AT1G62981, MSL3,
AT2G29870, UGT74E2, U49.1, AT1G36060, AT1G61610, AT2G33370, AT5G20220, AT3G49744, AT3G55700, AT2G17000, AT5G58120, AT1G63350, LOX5, AT2G29010, SHB1, AT5G62780, AT5G11470, AT5G28892, AT5G14860, MEE32, ENODL18, AT2G34820, AT1G63300, AT1G68470, AT1G13840,
GPX6, SCRL13, AT1G63720, PLL1, DOF4.7, AT2G17050, XTH10, PLIM2c, AT5G14011, PI, AT5G01250, PIP5K2, AT3G13590, BGLU15, GAD5, ROT3, NEK6, ICK5, AT3G21781, LRL3, AT1G62820, AT2G31751, AT4G04260, IRX6, IBH1,
ABCB7, AT1G21470, AT5G60080, BLT, AT3G16600, CB5-C, BGAL1, AT5G06470, AT1G06090, ARF11, AT1G75730, AT1G25240, ROPGEF4, AT3G13830, RSH3, AT2G20362, AT1G74800, AT1G80290, AT2G13580, AT5G34846, AT5G44960, AT1G20180, ORP1A, AT4G17580, AT5G25360,
XERO1, AT3G05540, EMB2756, AT1G68500, AT3G49150, AT3G21210, AT5G47590, PAD4, AT1G07560, AT2G04820, QWRF4, DGK3, AT3G05830, LCR60, XIF, AT1G73760, AT4G39840, AT1G24430, AT4G13265, AT1G11070, AT1G27385, AT5G06180, CYP735A2, OFP17, TPR16,
AT1G78040, PWD, PAL1, AT5G67640, AT5G44540, AT5G19570, AT1G23030, AT1G62780, SEC10, AT1G52430, AT3G58877, MEE27, SYP125, LCR55, BGL2, CLH2, AT2G29250, AT2G03505, AT1G49032, AT4G11910, SCE1, AT3G14452, CAO, AT2G26865, AT3G42622,
IPT7, AT1G70120, AT1G75590, AT1G32700, AT2G11970, AT3G07570, Erv1, AT1G28020, RVE1, AT5G28524, AT5G28295, CYP86C1, BEE2, AT2G15830, AT2G45300, AT1G68730, AT1G79520, ALPHA-SNAP1, STP14, AT1G43781, AT2G16018, AT3G17110, AT4G19730, AT1G64300, AT3G27870,
AT5G27510, AT3G19400, AT1G29490, AT5G24879, AT4G11800, SEOR1, GEX2, MIR164a, AT5G66660, TBL22, RXF26, PSKR1, GATA6, VAP27-1, AT4G32930, RAB8C, AT3G60110, AT4G06570, AT1G69990, THFS, AT3G46870, NAC070, AT1G10400, AT5G25260, YUC2,
UMAMIT41, AT2G17170, AT1G67570, AT5G25840, AT1G53660, AT1G55760, AT5G63085, SHL1, AT1G26690, AT3G45540, AT1G49290, AT5G22430, AT3G06070, KNU, GIP2, AT3G56260, CYP71B4, AT3G48523, SERAT2;1, AT3G55470, AT3G23880, AT2G25360, AT2G22050, AT2G20720, AT3G55240,
AT5G22180, AT4G08550, AT5G65300, AT1G35420, 3xHMG-box1, WRKY26, AT2G15045, AT2G16460, CYP705A12, AT2G15300, BAT1, AT5G62150, SEU, ANNAT3, TMN6, TBL9, PRA1.B3, AT5G44380, AT1G80520, RTFL1, EDA5, AT5G05350, AT2G40990, CEN2, PMAT2,
CSLA02, AT5G27850, AT1G58090, BPM1, CML42, AT5G04700, RAC2, ERH3, AT5G11140, UMAMIT22, AT2G21780, AT2G26135, MIR169b, AT4G33565, AT2G10220, AT2G43230, RTL1, AT5G24580, AT1G20100, MYB70, BNQ2, AT3G42260, RBCS1A, AT1G52620, AT3G51670,
AT3G52350, SRO4, KCS5, SS2, AT4G28800, AT5G38960, CRF6, AT3G56050, AT4G16610, AT5G64250, AT2G01920, CYP71B24, AT3G51130, DOF1, PNG1, RECA3, DOF2, AT4G00780, UGT75B1, AT2G28780, AT1G76290, AT4G19220, AT5G44040, CAT9, WAVH1,
AT2G44770, AT5G16500, BCAT-2, ABCA6, AT5G25530, AT5G25430, RIPK, CHL, AT1G50970, OXS2, AT5G51360, AT4G29610, AT1G02570, HIS1-3, AT2G43255, AT3G27210, AT1G16950, AT5G47435, AT4G19150, scpl29, CRT1b, ELC-Like, AT3G28295, AT3G49070, ERA1,
AT5G09430, GUT15, RALFL33, MYB83, AT1G69910, SHT, ABCC12, AT5G32702, CCR2, AT2G03010, AT2G40360, AT2G31410, OPT3, MIR416, CYP71B34, YUC7, SOS2, PUP1, AT2G29300, BAM6, AT3G05685, AGL95, MSRB7, AT3G48185, AT1G77010,
HAP13, CER7, AT3G16350, AT3G02500, CLL2, AT2G37290, AT1G61440, RIP4, AT5G35730, AT2G31345, UBC33, NAT7, RGL3, AT2G34530, AT5G57960, EXPA10, FYPP1, AT3G03670, VPS2.3, CAX1, OCT6, NDL3, GXMT1, BARS1, CER2,
AIRP1, AT4G25870, ENDO5, AT2G43340, AT5G07800, AT2G25310, AT1G69790, AT2G12646, AT4G04380, AT4G22265, AT2G27440, FMO GS-OX4, AT5G54930, AT5G38565, AT4G32510, MBF1C, AT4G30450, HMA3, CYP82C4, AT3G27090, AT3G28170, AT3G05320, AT3G11760, WIH1, AT2G27420,
SUT2, smB, AT4G36430, SDH1-2, AT1G30440, AT3G56060, AT3G44005, AT1G24230, ASN3, PPa3, GSTU25, AtMYB103, AT1G25480, sks14, HO4, AT2G29040, LPLAT2, AT4G09630, MYB98, CIPK4, AT5G17600, AT5G36240, AT1G44760, AT2G17630, SRS5,
AT5G61490, AT3G61390, AT1G48980, CRK40, AT2G25040, AT1G63010, PDE247, TPS4, NAC046, AT4G19370, PDF2, FAC19, CMT3, AT1G29010, GDU4, AT5G07760, AT1G14040, AT3G51325, CML30, AT4G10507, AT2G02880, AT5G26100, AT4G30940, ROPGEF7, AT3G42556,
WRKY57, TIP2, AT1G19620, MIR866, AT3G28412, AT3G58410, AT3G03790, AT3G13630, AT4G03180, AT5G04386, GDI, VLN1, AT5G52780, AT3G14480, AT5G07850, TRM15, AT4G22754, CRY2, AT2G21720, AT2G33300, TTN1, AT4G20800, AT4G27900, ARR3, ABCG30,
AT1G49560, AT2G13590, AT1G10380, AT4G01400, AT5G45850, GUS2, UGT85A1, AT4G16920, AT2G34910, AT1G23000, AT4G26055, PPDK, AT3G45670, ATPMEPCRC, AT5G13940, MAMI, GATL10, AT5G38390, AT1G42420, NET1C, PRA8, AT1G20240, WRKY75, AT1G78280, BIR6,
AT1G23070, AT3G43760, AT5G56960, IAA20, LSH10, ATBFRUCT1, AT5G65320, UBP5, AT4G07460, SD3, BBX21, AT5G18350, AT1G69030, AT4G16070, CYP707A4, ABCG18, SBT3.3, ALDH5F1, AT1G07520, AT5G64110, XTH24, IDD14, AT5G26130, AT5G17540, AT1G43630,
AT5G45190, AT5G07640, AT3G47610, AT5G38600, ASHR2, RIP2, EBS1, NAC042, AT2G43930, AT1G11940, NPC3, AT3G12710, ATPXG2, EXPA4, NAC048, VSR6, AT1G66830, AT3G44755, G3Pp3, AT5G20080, RNS3, HA7, AT4G21260, AT3G04050, AT1G14670,
AGL52, KLCR2, ChiC, CEL3, AT3G47980, AT1G63530, AT4G13572, AT5G60060, AT3G61300, RTFL11, CYP71B33, AT3G12775, AT3G06780, AT4G40000, RHD6, AAE15, AT5G11290, AT1G61575, FATB, AT2G26130, AT4G30872, CYP711A1, AT5G58820, AT2G22530, AT3G43180,
AT4G20820, AT4G08280, SKOR, AT3G44810, BBX16, AT3G58310, AT2G16960, SUC1, PIP5K9, AT4G20430, UGT75B2, AT1G30170, AT5G50450, AT3G26880, CESA9, AT2G48075, G3Pp1, DML1, ABCC10, WAVE2, AT4G14610, FAD2, SARD1, AT1G79120, AGD8,
HB16, AT1G21330, AT3G05150, AT5G59690, LPA2, AT1G51410, AT3G57020, SULTR2;1, AT3G11580, AT5G52980, U6-29, AT5G53500, ALE2, MYB68, AT5G05020, AT5G37200, AT3G50230, AT4G38052, TIP1;3, AT2G35585, AT3G11350, AT4G11400, CHX10, CYP78A7, AT4G15740,
U1A, AT1G80450, AT1G66860, AT2G43180, AT5G63930, GOA, NFD4, AT3G12880, AT5G41110, AT1G20795, AT2G38580, AT5G29560, ACS4, UGT89B1, CYP71B9, MYB55, AT3G11320, AT3G05460, AT1G31935, AT2G41920, AT1G77790, RLP49, AT2G19890, MYB13, AT3G22770,
LHT7, emb2386, GXM3, AT2G29790, SWEET10, AT5G48730, AST91, AT4G07454, ORC4, CYP96A3, AT5G42680, AT2G03915, RING1, NLA, AT3G03626, AT5G53960, CYP71B36, AT3G49970, RTFL18, AT1G68490, AT5G13920, AT5G17725, SRF5, RCI2A, ATL1F,
AT5G22810, NAC045, DiT1, AT4G03620, IDD16, AT1G49990, MES17, MYB96, ESM1, AT1G17620, COR413-PM1, cdc2cAt, AT1G69523, AT3G15518, AT2G23755, AT5G02460, AT5G21110, AT3G44757, AT3G49330, AT5G39450, LPA19, AT3G50290, AT2G03410, AT3G18950, AT4G17990,
SBT4.13, MYB64, RPP27, AT1G78640, AT1G67520, AT5G38200, IP5PII, AT3G06460, ckl12, AT5G18090, IDD2, AT2G01600, AT4G14100, CPK25, MCM9, AT4G13615, AT5G63520, AT5G57640, CSLG2, ACR3, TRFL1, AT1G60160, AT1G22700, AT1G27850, AT3G63233,
AT2G29180, AT2G01275, AT1G75290, DJ1A, AT3G51220, AT4G29030, HA2, UGT71C2, PDV2, HB31, AT3G19320, AT3G47020, AT5G43590, AT4G09455, AT2G01560, AT1G55430, AT2G33420, MYB33, HAM1, CYP71B5, NAC093, AT3G44264, AT4G21366, AT4G33170, ELF8,
AT1G33925, AT2G22270, AT3G23390, ADF9, AT5G56452, AT1G59880, AT1G75460, APG9, AT4G30825, UGT85A7, MYB17, AT5G38386, AT5G52270, AT1G42580, Nek7, AT4G25770, AT5G53540, AT1G13470, AT5G67140, AT5G27930, NSH4, AT4G25740, AT3G25120, AT1G55210, KLCR3,
GEA6, PDLP3, AT5G35926, AT3G14030, CLE16, AT3G19800, AT1G48422, AT3G07810, AT5G45095, AT2G34810, AT1G47610, AT5G42570, NAC032, RBCS2B, AT3G60075, PHS1, AT5G52901, AT3G54290, OBE2, AT2G35900, AT3G62450, AT4G07730, ERF104, AT3G56080, SYTB,
AAP3, AT5G54480, AT1G31490, AT3G47400, AT5G47150, AT1G77770, AT1G23510, KRP6, PUB19, RLP20, NF-YA10, AT2G30310, AT1G31990, AT1G30710, AT1G48400, CLV3, J20, AT4G04480, AT2G14430, PHE1, AT2G15120, AT3G29075, CSLB01, AT4G22380, AT5G33406,
AT1G23270, BZO1, SIP4, AT5G39870, AT5G15700, FUM2, ZIP5, AT1G58040, SRFR1, AT1G14070, AT4G30650, AT1G22600, AGC1.5, AT5G50170, AT1G59550, PRN, AT2G28270, FAS1, AT5G53490, AT1G14686, CCL, AT2G05020, AT5G49120, AT4G31080, AT1G32030,
YSL3, AT5G35200, HA6, AT5G28894, CYP71B23, PRK5, AT4G34170, AT1G75860, AT3G53040, AT5G22080, AT3G51760, LCR56, AT5G41550, AT5G46200, AT4G28780, LECRKA4.1, ATUBC2-1, AT1G72090, MNS3, HB-8, SUVH1, AT5G52882, AT3G58920, AT4G19006, AT1G03670,
CRK36, PIR121, OFP1, WRKY29, TAS1B, CYP96A2, TPPG, NHL25, AT1G01240, AT4G00560, AT5G64490, AT5G02640, WOX14, YAK1, AT3G56580, BGAL12, CRK14, CKB4, AT4G39020, CSY2, AT4G06700, AT1G21510, AT3G53580, ARF16, AT3G11490,
AT2G36854, ENODL20, RHA1, AT5G35800, AT2G05030, AT4G39838, PHT1;4, AT1G78010, AT2G25950, GDPD3, CAX6, AT3G40640, PDE337, UMAMIT25, AGP6, AT1G71000, MPK20, AT1G15860, AT4G19570, AT3G50280, AT5G05945, AT2G15740, AT4G04120, AT5G54240, ATCHR12,
PMSR4, AT4G14650, AT3G13965, PHB1, TUB8, ARAD2, SON1, MYB52, TAFII59, AT3G22968, AT1G74830, AT3G22870, AT5G18850, AT1G56090, C/VIF1, AT2G27310, AT3G04200, UBC29, PLDP2, AT1G27290, AT2G11350, PRA1.F1, PSAG, AT3G16880, AT3G29725,
LEJ2, AT5G02970, AT1G24110, AT2G19825, AT3G58210, AT5G48130, AT5G35640, AT1G10340, AT1G78520, AT3G44640, AT5G37476, CRK25, AT1G69680, BIGYIN, BME3, CBL7, AT1G03390, AT1G14970, AT3G59640, AT2G26680, AT5G58980, WRKY31, SDP1-LIKE, VAG2, AT2G35945,
BOA, AT3G28590, AT5G14510, AT1G05785, AT5G24740, SPL15, CHLM, AT1G28100, AT3G47170, AT2G24110, AMT2, AT3G50665, CalS7, AT5G53570, AT5G05880, AT2G13460, AT2G02370, RLP19, NAC077, TGG3, PHO1, AT4G34950, AT1G26730, IKU2, CRK16,
AT1G27930, AT2G35680, AT5G60160, AT5G64880, SWEET8, ABIL3, AT2G24330, AT5G55790, PEN2, AT1G23205, TOPP9, FUT4, bZIP3, AT4G12050, AT3G10820, AT2G34610, AT4G04423, AT5G16410, AT1G33475, AT3G15770, AT4G13620, BLH4, AT1G14260, FAR6, AT2G11150,
AT1G16760, AT3G21300, CYP96A7, AT5G33270, AMT1;4, ACR8, AGF1, AT3G54390, FBS3, AT1G05675, AT5G59600, AT1G77660, AT4G16720, MRH6, AT3G29760, AT4G33230, AT5G27889, NADP-ME3, CPL1, AT5G17720, NAGS1, AT1G33700, CPK19, AT5G16100, AT3G28790,
MPK5, AT5G57170, AT3G62620, AT1G64020, AT1G59865, AT4G10530, AT1G56612, AT1G30830, AT5G37320, AT2G38646, DRP4C, AT4G22030, AT3G10350, MCM5, BOR5, AT5G47530, ABCB21, AT5G56690, AT1G22230, AT5G43120, AT3G43251, AT2G29360, AT2G39500, AT1G22480, AT1G35330,
AT2G41610, RTFL10, AT5G23413, AT3G27550, PRK6, AT2G20670, AT5G61180, AT3G54130, EDS5, CID10, AT3G21755, emb2410, AT1G24320, ATAUX2-11, AT4G02630, BOB1, AT5G44260, AT2G11640, 3BETAHSD/D1, IGMT2, SRP2, AT3G55710, PMI1, AT5G56040, AT3G42890,
TAF11, AT4G16790, AT5G47950, AT3G55720, NCED2, UGT84A3, cICDH, SPL12, AT1G11200, SPPL5, AT5G48500, SRS7, TK1b, XIP1, AT2G34540, AT4G26980, AT2G05970, AT2G01220, AT5G45715, AT2G10610
